Organism: Mus musculus
Source: Gene Ontology annotations
Aspect: molecular function
Evidence codes: EXP inferred from experiment; IBA biological aspect of ancestor; IDA direct assay; IEA electronic annotation; IMP mutant phenotype; ISO sequence orthology; ISS sequence or structural similarity

Genes annotated directly (5):
- Alox5: enables, EXP PMID:23246375; IEA; ISO
- Alox12b: enables, IDA PMID:10100631; IMP PMID:11256953; IDA PMID:16129665; IBA; 2 more
- Alox12: enables, IMP PMID:11256953; IDA PMID:8188678; IEA; ISS; 2 more
- Alox15: enables, IDA PMID:8188678; IEA; IBA; ISO
- Alox12e: enables, IMP PMID:11256953; EXP PMID:8798535; EXP PMID:9037187; IEA; 2 more

GO term: arachidonate 12(S)-lipoxygenase activity
Catalysis of the reaction: arachidonate + O2 = (5Z,8Z,10E,12S,14Z)-12-hydroperoxyicosa-5,8,10,14-tetraenoate.
Identifier: GO:0004052
Parent terms: is a oxidoreductase activity, acting on single donors with incorporation of molecular oxygen, incorporation of two atoms of oxygen
